Organism: Homo sapiens
Source: ChEA3 tissue library, ovary
Content: genes co-expressed with the factor in samples of this tissue

Co-expressed genes (300):
NRG3, MTRNR2L3, NTN1, HID1, NRBP2, RBMX, MROH6, LYNX1, EPPK1, ZNF517, AHDC1, LYPD2, TAF1D, NHSL3, CSKMT, MAPK15, VWA1, DGCR2, RP11-467L13.5, ZFTRAF1, RP11-152F13.13, SLC35E2B, ASPNAT, CRB2, NYNRIN,
AC016739.2, PHC1, DYNLL1P1, CELSR1, GEMIN8P3, SCRIB, SLC25A22, PLXNB1, RBM14-RBM4, TSHZ2, ARHGAP39, MTND2P21, DAB2IP, GSN, LCN12, H6PD, CH17-13I23.2, OR4C1P, ZNF362, ZNF503, SCARA3, IGHA2, PCDH7, CSPG4P10, GPAA1,
GOLGA2P7, SDHAP2, CCER1, IRF2BPL, TMEM8B, RP13-608F4.5, CDC5L, C4B_2, BRD3, HLA-DOA, MEGF6, IFT140, PKD1P1, TIGD5, WNK2, CTC1, RP4-669P10.19, RHOH, ADGRG1, ARHGEF17, PPP1R16A, C19orf48P, MXD4, RCVRN, MTND4LP13,
AC092170.1, PPIAP10, PRR12, CPSF1, CIITA, HLA-DRB5, LDB1, IGHV3-64, RP11-307F22.2, SACK1H, PATE3, GRIK3, RP11-142I2.1, PTPRF, IGHV3OR16-9, ZNF512B, MTND4P12, CRAMP1, ZBTB46, WDR74, TBC1D16, STON1, AXIN2, PPIEL, ADRA2C,
CIDEA, SLC45A4, RP11-1212A22.1, ESR1, GUSBP10, CLDN3, KCNA3, CA11, CALHM2, RUSF1, THEM6, SYNDIG1, NOVA1, NOP56, PARP10, FBXW4, IGF2, APCDD1, HNRNPA3P16, CICP14, PARVG, HS6ST1, MTRNR2L4, PTOV1, RP11-293I14.2,
RP13-13A3.1, COASY, TANC1, RP11-219H23.2, RPL3, EHMT2, SCAF1, TYSND1, NXPE2P1, EPS8L1, WASH3P, SPTBN2, ZNF687, ANKRD65, PCDHA13, VPREB1, AVIL, RPL29P3, IGF1R, KAT6B, PKD1P6, SRCAP, RTL10, RNF207, SOX12,
ZNF618, MTRNR2L10, CCDC57, CXXC5, RASSF10, NACC2, ZBTB45P2, ZER1, ZMIZ1, KAT6A, GAS6, SNCG, RAB40C, SLC33A2, RAB43, RP11-545E8.1, LTBP3, ANKS1A, KIAA1217, ZEB2P1, MDGA1, EPN3, SRGAP3, MTCL2, ZBED1,
LAMB2, PRKD2, WDR24, ATP9A, FOXO4, NCOR2, AMOT, MROH1, CSNK1D, ZFP36L2, VPS51, TRAPPC9, AMN, RBP1, TSC2, SLC12A7, KANK1, TMC4, DDR1, HNRNPA1P57, KATNIP, RPL7P1, IGHV1-68, JUP, ATP13A1,
TRIB2, AC093084.1, ELN, RP11-428I12.1, FAM219A, OR5BH1P, AGO1, FCGR2A, BEND3, RXRA, ADAMTS2, SAMD10, TUT4, EYA2, WDR90, STAB1, AGAP1, INTS3, LRRC14, ALOX12P2, IGKV2-30, BMP7, IGHV1-45, RP1-130L23.1, ZNF638,
RP13-539F13.2, FOXO3, DENND6B, HEXD, TTC28, NKD1, ACTG2, SPHK2, ALPL, MED12, FCGRT, AC007192.4, MEGF11, AZIN2, FAAH, ZBTB12BP, PCDHB5, PYCR3, SRD5A1P1, LRIG1, MYH14, FAAP100, AC009336.19, SOX17, PDE1B,
DTX4, TFAMP2, LZTR1, NPHP4, PLXND1, AR, SCAND3, OR5M7P, PTPRS, NXNL2, ZNF710, PLXNB2, RPL7P2, HDAC4, KRTAP5-6, MEX3A, AGRN, HECTD4, DIP2C-AS1, RP11-239C9.1, TRRAP, FGFRL1, SIX5, RGL2, FMNL3,
LRPAP1, PRMT2IP, MIB2, CYBC1, CDC42EP4, TNRC18, UNC5B, RNF144A, PRR5-ARHGAP8, KLHL14, LRP5, CTSF, CTBP1, BICDL2, RP5-981L23.2, IGSF8, CREBBP, TRO, JMJD8, SNHG32, WASH2P, SIPA1L1, JRK, OPLAH, SSBP2

Transcription factor: HEY2 (hes related family bHLH transcription factor with YRPW motif 2)
